Organism: Rattus norvegicus
Source: Rat Genome Database disease ontology annotations
Evidence codes: ISO sequence orthology

Genes annotated directly (7):
- Ccdc88c (coiled-coil and HOOK domain protein 88C): ISO from ClinVar PMID:18414213
- L1cam (L1 cell adhesion molecule): ISO from ClinVar PMID:25741868
- Ptch1 (patched 1): ISO from ClinVar PMID:28492532
- Ranbp17 (RAN binding protein 17): ISO from ClinVar PMID:29983323
- Sgcd (sarcoglycan, delta): ISO from ClinVar PMID:29983323
- Smarcc1 (SWI/SNF related BAF chromatin remodeling complex subunit C1): ISO from ClinVar PMID:25741868
- Trim71 (tripartite motif containing 71): ISO from ClinVar PMID:25741868

Further genes annotated to more specific terms (5):
- Wdr81 (WD repeat domain 81)
- Fsd1l (fibronectin type III and SPRY domain containing 1-like)
- L1cam<em2Jgn>
- Mpdz (multiple PDZ domain crumbs cell polarity complex component)
- Ano6 (anoctamin 6)

Disease: congenital hydrocephalus
A hydrocephalus characterized by fetal or congenital onset.
Identifier: DOID:0070681
Parent terms: is a hydrocephalus
Child terms with annotated genes: congenital hydrocephalus 1 (2); congenital hydrocephalus 2 (2); congenital hydrocephalus 3 (1); congenital hydrocephalus 4 (1); X-linked congenital hydrocephalus (2); Congenital Hydrocephalus 5 (1)
